# POMT2

Organism: Homo sapiens
Source: Enrichr library BioPlex 2017
Set type: proteins that physically interact with the named protein or belong to its complex
Resource: http://bioplex.hms.harvard.edu/

Genes (16):
UPK1A, PON2, TCTN2, MPPE1, CD244, CHRND, VWCE, HLA-DRA, TMEM92, TMED6, LRRC4, FDFT1, PCDHB16, RFTN2, HTR3A, ASIC4
